autosomal recessive nonsyndromic deafness 32
Homo sapiens, Alliance of Genome Resources disease annotations

An autosomal recessive nonsyndromic deafness that is characterized by prelingual onset with severe to profound, stable hearing loss and male infertility in some affected men that has material basis in mutation in the CDC14A gene on chromosome 1p21.2.

Identifier: DOID:0110491
Synonyms: autosomal recessive deafness 105; autosomal recessive deafness 32; autosomal recessive deafness 32, with or without immotile sperm; autosomal recessive nonsyndromic deafness 105; AUTOSOMAL RECESSIVE NONSYNDROMIC HEARING LOSS 32; CDC14A-RELATED CONDITION
Parent terms: is a autosomal recessive nonsyndromic deafness
Evidence codes: IAGP association of genotype and phenotype; IEA electronic annotation

Associated genes (3):
- CDC14A (cell division cycle 14A): implicated, IAGP | implicated via orthology, IEA based on CDC14 (Sce), Cdc14a (Mmu)
- CDC14B (cell division cycle 14B): implicated via orthology, IEA based on CDC14 (Sce)
- CDC14C (cell division cycle 14C): implicated via orthology, IEA based on CDC14 (Sce)
